# AURKC (aurora kinase C)

Organism: Homo sapiens
Source: KEA3, Cheng.KSIN library
Content: kinase-substrate interactions compiled by Cheng and colleagues

Substrates (6):
H3C1 LZTS1 MYRF PLAGL2 SMPX TACC1
